# fusome

Organism: Caenorhabditis elegans
Source: Gene Ontology annotations
Aspect: cellular component
Evidence codes: IEA electronic annotation

A large intracellular spectrin-rich structure that has been found in insect germline cells and mammalian hematopoietic cells. The fusome is an elongated, branched structure, formed from the spherical spectrosome organelle.

Genes annotated directly (1):
- spc-1 (Spectrin alpha chain): located in, IEA

Identifier: GO:0045169
Parent terms: is a cellular anatomical structure; part of cytoplasm
